# HIRA (histone cell cycle regulator) (part 6 of 6)

Organism: Homo sapiens
Source: GTRD 20.06
Method: at least one ChIP-seq meta-cluster of the factor in the promoter, -1000 to +100 bp from the transcription start site

Bound genes, continued:
SLC35B2, SLC35B3, SLC35B4, SLC35C1, SLC35D1, SLC35D2, SLC35D4, SLC35E1, SLC35E2B, SLC35E3, SLC35E4, SLC35F2, SLC35F3, SLC35F5, SLC35F6, SLC35G1, SLC35G2, SLC35H1, SLC36A1, SLC36A4, SLC37A2, SLC37A3, SLC37A4, SLC38A1, SLC38A10,
SLC38A12, SLC38A2, SLC38A2-AS1, SLC38A4, SLC38A4-AS1, SLC38A5, SLC38A6, SLC38A9, SLC39A1, SLC39A10, SLC39A13, SLC39A13-AS1, SLC39A14, SLC39A5, SLC39A6, SLC39A9, SLC3A2, SLC40A1, SLC41A1, SLC41A2, SLC41A3-AS1, SLC43A1, SLC43A2, SLC43A3, SLC44A2,
SLC44A3, SLC44A3-AS1, SLC44A4, SLC45A1, SLC45A3, SLC45A4, SLC47A2, SLC48A1, SLC49A4, SLC4A10, SLC4A11, SLC4A1AP, SLC4A2, SLC4A4, SLC4A7, SLC4A8, SLC4A8-AS1, SLC50A1, SLC51B, SLC52A2, SLC5A2, SLC5A3, SLC5A6, SLC60A1, SLC60A2,
SLC60A2-DT, SLC61A1, SLC66A1, SLC66A2, SLC66A3, SLC67A1, SLC67A2, SLC6A12, SLC6A13, SLC6A15, SLC6A16, SLC6A2, SLC6A20, SLC6A6, SLC6A8, SLC6A9, SLC71A1, SLC71A2, SLC71A3P, SLC75A1, SLC7A1, SLC7A11, SLC7A11-AS1, SLC7A13, SLC7A14,
SLC7A2, SLC7A5P1, SLC7A6, SLC7A6OS, SLC7A7, SLC7A9, SLC8A1, SLC8A2, SLC9A1, SLC9A3-OT1, SLC9A5, SLC9A6, SLC9A7, SLC9A8, SLC9B1, SLC9B2, SLC9D1, SLCO2A1, SLCO3A1, SLCO4A1, SLCO5A1, SLCO5A1-AS1, SLEAR, SLF1, SLF2,
SLFN11, SLFN12, SLFN12L, SLFN5, SLFNL1, SLIRP, SLIT2, SLITRK2, SLITRK3, SLITRK4, SLITRK5, SLK, SLMAP, SLTM, SLU7, SLX4, SLX4IP, SLX9, SMAD1, SMAD2, SMAD3, SMAD3-AS1, SMAD4, SMAD5, SMAD5-AS1,
SMAD6, SMAD7, SMAD9, SMAGP, SMAP1, SMAP2, SMARCA1, SMARCA2, SMARCA4, SMARCA5, SMARCAD1, SMARCAD1-DT, SMARCAL1, SMARCC1, SMARCC2, SMARCD2, SMARCD3, SMARCE1, SMBD1P, SMC1A, SMC1B, SMC2, SMC3, SMC4, SMC5,
SMCHD1, SMCO2, SMCR8, SMDT1, SMG1, SMG1P1, SMG1P3, SMG1P5, SMG5, SMG6, SMG7, SMG7-AS1, SMG8, SMG9, SMIM10L1, SMIM12, SMIM13, SMIM14, SMIM14-DT, SMIM15, SMIM19, SMIM2-AS1, SMIM20, SMIM22, SMIM26,
SMIM29, SMIM29-AS1, SMIM43, SMIM7, SMN1, SMNDC1, SMOC2, SMOX, SMPD1, SMPD2, SMPD4, SMPD4BP, SMPDL3A, SMS, SMTN, SMU1, SMURF2, SMYD2, SMYD3, SMYD3-AS1, SMYD4, SMYD5, SNAI1, SNAI2, SNAI3-AS1,
SNAP23, SNAP25, SNAP29, SNAP47, SNAP91, SNAPC2, SNAPC3, SNAPC5, SNCA, SNCAIP, SNCB, SND1, SNED1, SNF8, SNHG1, SNHG10, SNHG11, SNHG12, SNHG15, SNHG16, SNHG17, SNHG18, SNHG19, SNHG20, SNHG25,
SNHG26, SNHG29, SNHG3, SNHG31, SNHG32, SNHG33, SNHG5, SNHG7, SNHG8, SNIP1, SNORA1, SNORA10, SNORA13, SNORA14B, SNORA16A, SNORA17A, SNORA17B, SNORA21, SNORA24, SNORA24B, SNORA25, SNORA26, SNORA31, SNORA31B, SNORA33,
SNORA3A, SNORA3B, SNORA4, SNORA40, SNORA44, SNORA48, SNORA50C, SNORA57, SNORA6, SNORA61, SNORA63, SNORA63B, SNORA64, SNORA65, SNORA67, SNORA70, SNORA71A, SNORA71D, SNORA73A, SNORA73B, SNORA78, SNORA7A, SNORA8, SNORA80D, SNORA81,
SNORA84, SNORA9, SNORC, SNORD10, SNORD100, SNORD101, SNORD104, SNORD105, SNORD110, SNORD113-6, SNORD114-26, SNORD114-28, SNORD115-9, SNORD116-15, SNORD118, SNORD12, SNORD12B, SNORD12C, SNORD13, SNORD14, SNORD14A, SNORD14C, SNORD14D, SNORD14E, SNORD15A,
SNORD17, SNORD1A, SNORD1B, SNORD1C, SNORD2, SNORD22, SNORD23, SNORD24, SNORD25, SNORD26, SNORD27, SNORD28, SNORD30, SNORD32A, SNORD33, SNORD34, SNORD35A, SNORD35B, SNORD36A, SNORD36B, SNORD36C, SNORD37, SNORD38A, SNORD38B, SNORD41,
SNORD42A, SNORD42B, SNORD43, SNORD45A, SNORD45C, SNORD46, SNORD48, SNORD49A, SNORD4A, SNORD4B, SNORD50B, SNORD52, SNORD54, SNORD55, SNORD56, SNORD57, SNORD58A, SNORD58B, SNORD59A, SNORD6, SNORD60, SNORD65, SNORD66, SNORD70, SNORD83A,
SNORD83B, SNORD84, SNORD86, SNORD93, SNORD95, SNORD96A, SNORD97, SNORD99, SNPH, SNRK, SNRNP200, SNRNP25, SNRNP40, SNRNP48, SNRNP70, SNRPA, SNRPA1, SNRPA1-DT, SNRPB, SNRPB2, SNRPC, SNRPD1, SNRPD2, SNRPD3, SNRPE,
SNRPF, SNRPF-DT, SNRPG, SNTA1, SNTB1, SNTB2, SNU13, SNUPN, SNX10-AS1, SNX11, SNX12, SNX14, SNX15, SNX16, SNX17, SNX18, SNX19, SNX2, SNX21, SNX22, SNX24, SNX25, SNX25P1, SNX29, SNX3,
SNX30, SNX30-DT, SNX33, SNX5, SNX6, SNX7, SNX8, SNX9, SOAT1, SOAT2, SOBP, SOCS1, SOCS2, SOCS2-AS1, SOCS3, SOCS3-DT, SOCS4, SOCS5, SOCS6, SOCS7, SOD1, SOD2, SON, SORBS2-AS1, SORBS3,
SORCS3, SORD, SORL1, SORT1, SOS1, SOS2, SOWAHB, SOWAHC, SOWAHD, SOX1, SOX11, SOX12, SOX13, SOX15, SOX2-OT, SOX30, SOX5, SOX6, SOX8, SOX9, SOX9-AS1, SP1, SP100, SP110, SP140L,
SP3, SP4, SP7, SP8, SP9, SPACA1, SPACA5, SPACA6, SPACA7, SPACA9, SPACDR, SPAG1, SPAG16, SPAG4, SPAG5, SPAG6, SPAG7, SPAG9, SPARC, SPART, SPART-AS1, SPAST, SPATA1, SPATA13, SPATA2,
SPATA20, SPATA24, SPATA2L, SPATA32, SPATA33, SPATA4, SPATA41, SPATA6, SPATA6L, SPATA7, SPATA9, SPATC1L, SPATS2, SPATS2L, SPC24, SPCS1, SPCS2, SPCS3, SPCS3-AS1, SPDL1, SPDYA, SPECC1, SPECC1-DT, SPECC1L, SPECC1L-ADORA2A,
SPEF1, SPEF2, SPEG, SPEM1, SPEN, SPEN-AS1, SPG11, SPG21, SPHK1, SPHK2, SPIDR, SPIN1, SPIN2A, SPIN2B, SPIN3, SPINK5, SPINK6, SPIRE1, SPIRE2, SPMAP2L, SPMIP4, SPMIP6, SPMIP8, SPNS1, SPNS2,
SPOCD1, SPOCK1, SPOCK2, SPON2, SPOP, SPOUT1, SPPL2A, SPPL2B, SPPL3, SPRED1, SPRED2, SPRED3, SPRING1, SPRTN, SPRY1, SPRY2, SPRY3, SPRY4, SPRYD3, SPRYD7, SPSB1, SPSB3, SPSB4, SPTAN1, SPTBN1,
SPTBN4, SPTBN5, SPTLC1, SPTSSA, SPTY2D1, SQLE, SQLE-DT, SQOR, SQSTM1, SRA1, SRBD1, SRC, SRCAP, SRCAP-AS1, SRCIN1, SRD5A3, SRD5A3-AS1, SREBF1, SREBF2, SREK1, SRF, SRGAP1, SRGAP2, SRGAP3, SRI,
SRM, SRP14, SRP14-DT, SRP19, SRP54, SRP68P1, SRP72, SRPK1, SRPK2, SRPK3, SRPRA, SRPRB, SRPX, SRR, SRRD, SRRM1, SRRM2, SRRM2-AS1, SRRM4, SRRM5, SRRT, SRSF1, SRSF10, SRSF11, SRSF2,
SRSF3, SRSF4, SRSF5, SRSF6, SRSF7, SRSF8, SRSF9, SS18, SS18L1, SS18L2, SSB, SSBP1, SSBP2, SSBP3, SSBP4, SSC5D, SSH1, SSH2, SSH3, SSNA1, SSPOP, SSR1, SSR2, SSR3, SSR4P1,
SSRP1, SSTR3, SSU72, SSU72-AS1, SSUH2, ST13, ST20, ST20-MTHFS, ST3GAL1, ST3GAL3, ST3GAL4, ST3GAL5, ST3GAL6, ST6GAL1, ST6GALNAC2, ST6GALNAC3, ST6GALNAC6, ST7-OT4, ST7L, ST8SIA2, ST8SIA4, ST8SIA5, ST8SIA5-DT, ST8SIA6, STAB1,
STAG1, STAG2, STAG3, STAG3L3, STAG3L4, STAG3L5P, STAM, STAM-DT, STAM2, STAMBP, STAMBPL1, STAP2, STARD10, STARD13, STARD3, STARD3NL, STARD4, STARD4-AS1, STARD5, STARD6, STARD7, STARD8, STAT1, STAT2, STAT3,
STAT4, STAT4-AS1, STAT5A, STAT5B, STAT6, STAU2, STAU2-AS1, STBD1, STC1, STC2, STEAP1, STEAP1B-AS1, STEEP1, STIL, STIM1, STIM1-AS1, STIM2, STIM2-AS1, STING1, STIP1, STK10, STK11, STK11IP, STK16, STK17A,
STK17B, STK24, STK25, STK26, STK3, STK31, STK32B, STK32C, STK35, STK38L, STK4, STK40, STKLD1, STMN1, STMN3, STMP1, STN1, STOM, STOML1, STOML2, STON2, STPG1, STPG2, STPG4, STRADA,
STRADB, STRBP, STRIP1, STRIP2, STRN, STRN3, STRN4, STT3A, STT3A-AS1, STT3B, STUB1, STUB1-DT, STX10, STX12, STX16, STX16-NPEPL1, STX17, STX18, STX18-AS1, STX1A, STX1B, STX2, STX3, STX4, STX5,
STX5-DT, STXBP1, STXBP2, STXBP3, STXBP4, STXBP5, STXBP5-AS1, STXBP6, STYXL1, SUB1, SUCLA2, SUCLA2-AS1, SUCLG1, SUCLG2-DT, SUCO, SUDS3, SUGCT, SUGP1, SUGP2, SUGT1, SUGT1-DT, SUGT1P1, SUGT1P3, SUGT1P4-STRA6LP, SUGT1P4-STRA6LP-CCDC180,
SULF1, SULF2, SULT1A1, SULT4A1, SULT6B1, SUMF2, SUMO1, SUMO2, SUMO3, SUMO4, SUN1, SUN2, SUN3, SUOX, SUPT16H, SUPT20H, SUPT3H, SUPT4H1, SUPT5H, SUPT6H, SUPT7L, SUPV3L1, SURF1, SURF2, SURF4,
SURF6, SUSD1, SUV39H1, SUV39H2, SUZ12, SV2C, SVBP, SVEP1, SVIL, SVIL-AS1, SVOP, SWAP70, SWI5, SWT1, SYAP1, SYCE2, SYCP2, SYCP2L, SYCP3, SYDE1, SYDE2, SYF2, SYMPK, SYN1, SYN3,
SYNC, SYNCRIP, SYNE1, SYNE1-AS1, SYNE2, SYNE4, SYNGAP1, SYNGR1, SYNGR3, SYNGR4, SYNJ1, SYNJ2, SYNJ2BP-COX16, SYNM, SYNPO, SYNPO2, SYNRG, SYPL1, SYPL2, SYS1, SYS1-DBNDD2, SYT1, SYT11, SYT16, SYT17,
SYT3, SYT5, SYTL1, SYTL2, SYTL3, SYVN1, SZRD1, SZT2, SZT2-AS1, TAB1, TAB2, TAC1, TACC1, TACC2, TACC3, TACR1, TADA1, TADA2A, TADA2B, TADA3, TAF10, TAF11, TAF12, TAF13, TAF15,
TAF1B, TAF1D, TAF2, TAF3, TAF4, TAF5, TAF5L, TAF5LP1, TAF6, TAF6L, TAF7, TAF8, TAF9, TAF9B, TAFA2, TAFA5, TAFAZZIN, TAGAP-AS1, TAGLN, TAGLN2, TAL1, TALDO1, TANC1, TANC2, TANGO2,
TANGO6, TANK, TAOK1, TAOK2, TAOK3, TAP1, TAP2, TAPBP, TAPBPL, TAPT1, TAPT1-AS1, TARBP2, TARDBP, TARID, TARS1, TARS2, TARS3, TAS1R1, TAS2R1, TASOR, TASOR2, TASP1, TATDN1, TATDN2, TATDN3,
TAX1BP1, TAX1BP1-AS1, TBATA, TBC1D1, TBC1D10A, TBC1D10B, TBC1D12, TBC1D13, TBC1D14, TBC1D15, TBC1D16, TBC1D17, TBC1D19, TBC1D2, TBC1D20, TBC1D22A, TBC1D22B, TBC1D24, TBC1D25, TBC1D28, TBC1D30, TBC1D31, TBC1D4, TBC1D5, TBC1D8,
TBC1D8-AS1, TBC1D9, TBC1D9B, TBCB, TBCC, TBCCD1, TBCD, TBCEL, TBCK, TBK1, TBKBP1, TBL1X, TBL1XR1, TBL2, TBL3, TBPL1, TBR1, TBX1, TBX18, TBX2, TBX20, TBX21, TBX3, TBX4, TBX5,
TBX5-AS1, TBX6, TBXA2R, TBXAS1, TCAF1, TCAIM, TCAM1P, TCAP, TCEA2, TCEA3, TCEAL1, TCEAL3, TCEANC, TCEANC2, TCF12, TCF25, TCF3, TCF4, TCF7, TCF7L1, TCF7L2, TCFL5, TCIM, TCIRG1, TCN2,
TCOF1, TCP1, TCP11L1, TCP11L2, TCTA, TCTN1, TCTN3, TDG, TDH, TDP1, TDP2, TDRD1, TDRD10, TDRD12, TDRD3, TDRKH, TDRKH-AS1, TDRP, TEAD1, TEAD2, TEAD3, TEAD4, TECPR1, TECR, TEDC1,
TEDC2, TEDC2-AS1, TEF, TEFM, TEK, TEKT2, TEKT3, TEKTIP1, TELO2, Telomerase-vert, TEN1, TEN1-CDK3, TENM2, TENM3, TENM4, TENM4-AS1, TENT2, TENT4A, TENT4B, TENT5A, TENT5C-DT, TENT5D, TEP1, TEPSIN, TERB1,
TERB2, TERC, TERF1, TERF2, TERT, TESC, TESK1, TESMIN, TET1, TET2, TEX10, TEX14, TEX2, TEX22, TEX26-AS2, TEX261, TEX264, TEX29, TEX30, TEX38, TEX52, TEX9, TFAM, TFAP2A, TFAP2C,
TFAP2E, TFAP4, TFB1M, TFB2M, TFCP2, TFDP1, TFDP2, TFDP3, TFE3, TFEB, TFG, TFIP11, TFIP11-DT, TFPI, TFPI2, TFPT, TFR2, TFRC, TG, TGFB1I1, TGFB2, TGFBI, TGFBR1, TGFBR2, TGFBR3,
TGFBR3L, TGFBRAP1, TGIF1, TGIF2, TGILR, TGOLN2, TGS1, THADA, THAP1, THAP10, THAP12, THAP2, THAP3, THAP4, THAP5, THAP6, THAP7, THAP7-AS1, THAP8, THAP9, THAP9-AS1, THBD, THBS1, THBS2, THBS3,
THBS3-AS1, THEM4, THEM6, THG1L, THNSL1, THOC1, THOC2, THOC3, THOC5, THOC6, THOC7, THOP1, THRA, THRAP3, THRB, THRSP, THSD1, THSD4, THSD7B, THUMPD1, THUMPD2, THUMPD3, THUMPD3-AS1, THY1, THYN1,
TIA1, TIAL1, TIAM1, TIAM1-AS1, TIAM2, TICAM1, TICAM2, TICRR, TIGAR, TIGD1, TIGD2, TIGD3, TIGD5, TIGD6, TIGD7, TIMELESS, TIMM10, TIMM10B, TIMM13, TIMM17A, TIMM21, TIMM22, TIMM23B, TIMM29, TIMM44,
TIMM50, TIMM8A, TIMM9, TIMMDC1, TIMP2, TIMP3, TINCR, TINF2, TIPARP, TIPE1, TIPIN, TIPRL, TIRAP, TIRAP-AS1, TJAP1, TJP1, TJP2, TK1, TK2, TKFC, TKT, TKTL2, TLCD1, TLCD2, TLCD3A,
TLCD3B, TLCD4, TLCD4-RWDD3, TLDC2, TLE1, TLE1-DT, TLE3, TLE4, TLE5, TLK1, TLK2, TLN1, TLN2, TLNRD1, TLR1, TLR5, TLR6, TLX1, TLX1NB, TLX2, TLX3, TM2D1, TM2D2, TM2D3, TM4SF1,
TM4SF1-AS1, TM4SF19-AS1, TM4SF4, TM6SF1, TM7SF2, TM7SF3, TM9SF1, TM9SF2, TM9SF3, TM9SF4, TMA16, TMA7, TMBIM1, TMBIM4, TMBIM6, TMC1, TMC4, TMC7, TMCC1, TMCC1-DT, TMCC2, TMCC3, TMCO1, TMCO2, TMCO4,
TMCO6, TMED1, TMED2, TMED4, TMED5, TMED7-TICAM2, TMED9, TMEFF1, TMEM101, TMEM105, TMEM106A, TMEM107, TMEM109, TMEM109-DT, TMEM11, TMEM11-DT, TMEM114, TMEM115, TMEM116, TMEM117, TMEM119, TMEM120A, TMEM123, TMEM123-DT, TMEM126A,
TMEM126B, TMEM127, TMEM128, TMEM129, TMEM130, TMEM131, TMEM131L, TMEM132A, TMEM132D, TMEM132E, TMEM134, TMEM135, TMEM138, TMEM143, TMEM144, TMEM145, TMEM147-AS1, TMEM150A, TMEM156, TMEM161A, TMEM161B, TMEM161B-DT, TMEM164, TMEM165, TMEM167A,
TMEM167B, TMEM167B-DT, TMEM170A, TMEM170B, TMEM171, TMEM175, TMEM176A, TMEM176B, TMEM177, TMEM178B, TMEM179, TMEM179B, TMEM18, TMEM18-DT, TMEM183A, TMEM184A, TMEM184B, TMEM184C, TMEM185A, TMEM186, TMEM187, TMEM191A, TMEM196, TMEM198, TMEM198B,
TMEM200A, TMEM200B, TMEM200C, TMEM201, TMEM208, TMEM209, TMEM214, TMEM216, TMEM217, TMEM218, TMEM219, TMEM220, TMEM220-AS1, TMEM223, TMEM225B, TMEM229B, TMEM230, TMEM231, TMEM232, TMEM234, TMEM237, TMEM238, TMEM240, TMEM242, TMEM243,
TMEM248, TMEM25, TMEM254, TMEM256, TMEM258, TMEM259, TMEM260, TMEM263, TMEM263-DT, TMEM265, TMEM267, TMEM268, TMEM271, TMEM30A-DT, TMEM33, TMEM35B, TMEM38A, TMEM39A, TMEM39B, TMEM41A, TMEM41B, TMEM42, TMEM43, TMEM44, TMEM45A,
TMEM45B, TMEM50A, TMEM50B, TMEM51, TMEM51-AS1, TMEM53, TMEM59, TMEM60, TMEM62, TMEM63A, TMEM63B, TMEM64, TMEM65, TMEM67, TMEM68, TMEM69, TMEM70, TMEM74B, TMEM79, TMEM80, TMEM82, TMEM86A, TMEM86B, TMEM87A, TMEM87B,
TMEM8B, TMEM9, TMEM91, TMEM92, TMEM95, TMEM97, TMEM98, TMEM9B, TMF1, TMIGD3, TMLHE, TMOD2, TMOD3, TMPO, TMPO-AS1, TMPPE, TMPRSS4, TMPRSS9, TMSB10, TMSB4X, TMT1A, TMT1B, TMTC1, TMTC2, TMTC3,
TMTC4, TMUB2, TMX2, TMX2-CTNND1, TMX3, TMX4, TNC, TNFAIP1, TNFAIP2, TNFAIP3, TNFAIP6, TNFAIP8, TNFRSF10A, TNFRSF10A-DT, TNFRSF10B, TNFRSF10B-AS1, TNFRSF10D, TNFRSF11B, TNFRSF12A, TNFRSF13C, TNFRSF14, TNFRSF19, TNFRSF1A, TNFRSF21, TNFRSF4,
TNFSF10, TNFSF12, TNFSF12-TNFSF13, TNFSF13, TNFSF13B, TNFSF14, TNFSF4, TNFSF9, TNIK, TNIP1, TNIP2, TNK1, TNK2, TNKS, TNNC2, TNNI3, TNNT1, TNPO1, TNPO2, TNPO3, TNRC18, TNRC6A, TNRC6B, TNRC6C, TNS1,
TNS2, TNS2-AS1, TNS3, TNS4, TNXB, TOB1, TOB1-AS1, TOB2, TOE1, TOGARAM1, TOGARAM2, TOLLIP, TOLLIP-DT, TOM1, TOM1L1, TOMM20, TOMM22, TOMM40, TOMM5, TOMM6, TOMM7, TOMM70, TONSL, TOP2A, TOP2B,
TOP3A, TOP6BL, TOPORS, TOR1A, TOR1AIP1, TOR1AIP2, TOR1B, TOR3A, TOR4A, TOX, TOX-DT, TOX2, TOX3, TOX4, TP53, TP53BP1, TP53BP2, TP53I11, TP53I13, TP53I3, TP53INP1, TP53INP2, TP53TG1, TP73, TPBG,
TPD52L1, TPD52L2, TPGS2, TPI1, TPI1P2, TPK1, TPM1, TPM2, TPM3, TPM4, TPMT, TPP1, TPP2, TPPP, TPR, TPRA1, TPRG1, TPRG1L, TPRG1LP1, TPRKB, TPRN, TPRX2, TPSAB1, TPST1, TPST2,
TPT1, TPTE, TPTEP1, TRA2B, TRABD, TRADD, TRAF2, TRAF3, TRAF3IP2, TRAF3IP2-AS1, TRAF4, TRAF5, TRAF6, TRAF7, TRAIP, TRAJ7, TRAK1, TRAK2, TRAM1, TRAM2, TRAM2-AS1, TRANK1, TRAP1, TRAPPC1, TRAPPC10,
TRAPPC11, TRAPPC12, TRAPPC13, TRAPPC14, TRAPPC2B, TRAPPC2L, TRAPPC3, TRAPPC4, TRAPPC5, TRAPPC8, TRAPPC9, TRAV32, TRBV12-2, TRBV12-4, TRBV13, TRBV3-1, TRBV5-4, TRBV7-2, TRD-AS1, TRDMT1, TRDV1, TREML2, TRERF1, TREX1, TREX2,
TRH, TRHDE, TRIAP1, TRIB1, TRIB2, TRIB3, TRIDDENT, TRIM11, TRIM13, TRIM17, TRIM2, TRIM22, TRIM23, TRIM24, TRIM25, TRIM26, TRIM27, TRIM28, TRIM3, TRIM32, TRIM34, TRIM35, TRIM36, TRIM37, TRIM38,
TRIM39, TRIM4, TRIM41, TRIM44, TRIM45, TRIM46, TRIM47, TRIM52, TRIM56, TRIM59, TRIM59-IFT80, TRIM6, TRIM6-TRIM34, TRIM65, TRIM66, TRIM69, TRIM7, TRIM71, TRIM8, TRIM9, TRIML2, TRIO, TRIOBP, TRIP10, TRIP11,
TRIP12, TRIP13, TRIP4, TRIP6, TRIQK, TRIT1, TRMO, TRMT1, TRMT10B, TRMT10C, TRMT11, TRMT112, TRMT13, TRMT1L, TRMT2A, TRMT2B, TRMT44, TRMT5, TRMT6, TRMT61A, TRMT61B, TRMT9B, TRMU, TRNAU1AP, TRNP1,
TRNT1, TRO, TROAP, TRPC1, TRPC3, TRPC4, TRPC4AP, TRPC6P5, TRPC7, TRPM2, TRPM4, TRPM7, TRPS1, TRPT1, TRPV2, TRPV3, TRUB1, TRUB2, TSACC, TSC1, TSC2, TSC22D1, TSC22D1-AS1, TSC22D2, TSC22D3,
TSEN15, TSEN2, TSEN34, TSEN54, TSFM, TSG101, TSGA10, TSHR, TSHZ1, TSKU, TSKU-AS1, TSLIG1, TSLIG2, TSLIG3C, TSN, TSNAX, TSNAX-DISC1, TSNAX-DT, TSNAXIP1, TSPAN1, TSPAN11, TSPAN12, TSPAN14, TSPAN17, TSPAN18,
TSPAN19, TSPAN3, TSPAN31, TSPAN32, TSPAN33, TSPAN4, TSPAN5, TSPAN6, TSPAN8, TSPAN9, TSPAN9-IT1, TSPO, TSPY26P, TSPYL1, TSPYL2, TSR1, TSR3, TSSC4, TSSK3, TSSK5P, TSSK6, TST, TSTD1, TSTD2, TSTD3,
TTBK2, TTC1, TTC12, TTC12-DT, TTC13, TTC14, TTC14-DT, TTC16, TTC17, TTC19, TTC21A, TTC21B, TTC22, TTC23, TTC23L, TTC23L-AS1, TTC24, TTC27, TTC28, TTC28-AS1, TTC3, TTC31, TTC32, TTC33, TTC34,
TTC36, TTC36-AS1, TTC38, TTC39B, TTC39C, TTC39C-AS1, TTC41P, TTC6, TTC7A, TTC7B, TTC8, TTC9, TTC9-DT, TTC9C, TTF2, TTI1, TTI2, TTK, TTL, TTLL1, TTLL11, TTLL12, TTLL13, TTLL3, TTLL4,
TTLL5, TTLL6, TTLL7, TTLL9, TTPAL, TTYH1, TTYH2, TTYH3, TUB, TUBA1A, TUBA1B, TUBA1C, TUBA8, TUBAP11, TUBAP13, TUBB, TUBB2A, TUBB2B, TUBB2BP1, TUBB3, TUBB4B, TUBB6, TUBB8P1, TUBB8P7, TUBD1,
TUBE1, TUBG1, TUBG2, TUBGCP2, TUBGCP3, TUBGCP4, TUBGCP5, TUBGCP6, TUFM, TUFT1, TULP3, TULP4, TUNAR, TUSC1, TUSC2, TUSC3, TUT1, TUT4, TVP23C, TVP23C-CDRT4, TWF1, TWF2, TWF2-DT, TWIST1, TWNK,
TWSG1, TWSG1-DT, TXLNA, TXLNB, TXN, TXN2, TXNDC11, TXNDC12, TXNDC15, TXNDC17, TXNDC5, TXNDC9, TXNIP, TXNL1, TXNL4A, TXNL4B, TXNRD1, TXNRD1-AS1, TXNRD2, TYK2, TYMP, TYMS, TYMSP2, TYRO3, TYRP1,
TYSND1, TYW1, TYW1B, TYW2, TYW3, TYW5, TZMP1, U2AF1L4, U2AF2, U2SURP, U2SURP-AS1, U47924.1, U47924.2, U62317.2, UACA, UAP1, UAP1L1, UBA2, UBA5, UBA52, UBAC1, UBAC2, UBAC2-AS1, UBALD1, UBALD2,
UBAP1, UBAP2, UBAP2L, UBASH3B, UBB, UBC, UBE2C, UBE2D1, UBE2D2, UBE2D3, UBE2D4, UBE2E1, UBE2E2, UBE2E2-DT, UBE2E3, UBE2F, UBE2F-SCLY, UBE2FP3, UBE2G2, UBE2H, UBE2I, UBE2J1, UBE2J2, UBE2K, UBE2L3,
UBE2L5, UBE2L6, UBE2M, UBE2N, UBE2O, UBE2Q1, UBE2Q2, UBE2Q2P1, UBE2Q2P13, UBE2Q2P6, UBE2QL1, UBE2R2, UBE2R2-AS1, UBE2S, UBE2V2, UBE2V2P4, UBE2W, UBE2Z, UBE3A, UBE3B, UBE3C, UBE4A, UBE4B, UBFD1, UBIAD1,
UBL4A, UBL5, UBL7, UBL7-DT, UBLCP1, UBN1, UBN2, UBP1, UBQLN1, UBQLN1-AS1, UBQLN4, UBR1, UBR2, UBR3, UBR4, UBR7, UBTD1, UBTD2, UBTF, UBXN1, UBXN2A, UBXN2B, UBXN4, UBXN6, UBXN7,
UBXN8, UCHL1-DT, UCHL5, UCK2, UCKL1, UCN2, UCP2, UEVLD, UFC1, UFD1, UFD1-AS1, UFSP1, UFSP2, UGCG, UGDH, UGDH-AS1, UGGT1, UGGT2, UGP2, UHMK1, UHRF1, UHRF2, UIMC1, ULBP1, ULBP2,
ULK3, UMAD1, UNC119, UNC119B, UNC13A, UNC13D, UNC45A, UNC50, UNC5B-AS1, UNC5C, UNC79, UNC80, UNC93B1, UNCX, UNK, UNKL, UNKL-AS1, UPB1, UPF1, UPF3A, UPK2, UPP1, UQCC1, UQCC2, UQCC3,
UQCC4, UQCC5, UQCC6, UQCR11, UQCRB, UQCRB-AS1, UQCRBP2, UQCRC1, UQCRC2, UQCRH, UQCRQ, URAHP, URB2, URGCP, URGCP-MRPS24, URI1, URM1, UROD, UROS, USB1, USE1, USF1, USF2, USF3, USHBP1,
USO1, USP1, USP10, USP12, USP13, USP14, USP15, USP17L18, USP19, USP2, USP2-AS1, USP20, USP21, USP22, USP24, USP25, USP3, USP3-AS1, USP30, USP32, USP33, USP34, USP34-DT, USP35, USP36,
USP37, USP38, USP38-DT, USP39, USP4, USP40, USP41P, USP42, USP44, USP45, USP46, USP46-DT, USP47, USP48, USP49, USP5, USP53, USP54, USP6, USP6NL, USP6NL-AS1, USP7, USP8, USP9X, USPL1,
UTP11, UTP14A, UTP15, UTP18, UTP20, UTP23, UTP25, UTP3, UTP4, UTP6, UTS2B, UVSSA, UXS1, UXT, VAC14, VAMP1, VAMP2, VAMP3, VAMP4, VAMP7, VAMP8, VANGL1, VAPA, VAPB, VARS1,
VARS2, VASH1, VASH2, VASN, VASP, VAT1, VAT1L, Vault-3, VAV2, VAV3, VAV3-AS1, VAX1, VBP1, VCAM1, VCAN, VCF1, VCL, VCP, VCPIP1, VCPKMT, VDAC1, VDAC2, VDR, VEGFA, VEGFB,
VEGFC, VEPH1, VEZF1, VEZT, VGF, VGLL3, VGLL4, VHL, VILL, VIM, VIM-AS1, VIPAS39, VIT, VKORC1, VKORC1L1, VLDLR, VLDLR-AS1, VMA12, VMA21, VMAC, VMP1, VN1R28P, VNN3P, VOPP1, VPS11,
VPS13A-AS1, VPS13B, VPS13B-DT, VPS13D, VPS16, VPS18, VPS26A, VPS26B, VPS26C, VPS28, VPS29, VPS33A, VPS33B, VPS33B-DT, VPS35, VPS37A, VPS37B, VPS37C, VPS39, VPS45, VPS4A, VPS4B, VPS50, VPS51, VPS52,
VPS53, VPS54, VPS72, VPS8, VPS9D1, VPS9D1-AS1, VRK2, VRK3, VRTN, VSIG10, VSIG10L, VSIR, VSTM2A, VSTM2B, VSTM2B-DT, VSTM4, VTI1A, VTI1B, VTN, VTRNA1-1, VTRNA1-2, VTRNA1-3, VTRNA2-1, VWA1, VWA7,
VWA8, VWC2, VWCE, VXN, WAC, WAPL, WAPL-DT, WARS1, WARS2-AS1, WAS, WASF1, WASF2, WASF3, WASH3P, WASH6P, WASHC2C, WASHC2FP, WASHC4, WASHC5, WASL, WASL-DT, WBP1, WBP11, WBP2, WBP2NL,
WBP4, WDCP, WDFY1, WDFY2, WDFY3, WDFY3-AS2, WDHD1, WDPCP, WDR1, WDR12, WDR13, WDR17, WDR18, WDR19, WDR20, WDR25, WDR26, WDR27, WDR3, WDR31, WDR33, WDR35, WDR35-DT, WDR36, WDR37,
WDR38, WDR4, WDR41, WDR43, WDR44, WDR45, WDR45B, WDR46, WDR47, WDR48, WDR53, WDR54, WDR55, WDR59, WDR5B, WDR5B-DT, WDR6, WDR62, WDR7, WDR70, WDR73, WDR74, WDR75, WDR77, WDR81,
WDR82, WDR83, WDR83OS, WDR86, WDR86-AS1, WDR87, WDR87BP, WDR88, WDR89, WDR90, WDR97, WDSUB1, WEE1, WEE2-AS1, WFDC1, WFDC2, WFDC21P, WFDC3, WFIKKN1, WHR1, WHSC1L2P, WIF1, WIPF1, WIPF2, WIPI1,
WIPI2, WIZ, WLS, WNK1, WNK3, WNK4, WNT16, WNT2, WNT2B, WNT5A, WNT5A-AS1, WNT5B, WNT7A, WRAP53, WRAP73, WRN, WRNIP1, WSB1, WSB2, WT1-AS, WTAP, WTAPP1, WTIP, WWC1, WWC2,
WWC2-AS1, WWC2-AS2, WWC3, WWOX, WWP1, WWP1-AS1, WWTR1, WWTR1-AS1, XAF1, XAGE2, XBP1, XIAP, XIST, XKR4, XKR6, XKR7, XKR8, XNDC1N, XPA, XPC, XPNPEP1, XPNPEP3, XPO1, XPO5, XPO6,
XPOT, XPOTP1, XRCC1, XRCC3, XRCC4, XRCC5, XRCC6, XRRA1, XTBD1, XXYLT1, XXYLT1-AS1, XYLB, XYLT1, XYLT2, YAE1, YAE1-DT, YAF2, YAP1, YAP1-DT, YARS1, YARS2, YBEY, YBX1, YBX3, YEATS2,
YEATS4, YES1, YIF1A, YIPF1, YIPF2, YIPF3, YIPF4, YIPF6, YIPF7, YJU2, YJU2B, YKT6, YLPM1, YME1L1, YOD1, YPEL1, YPEL2, YPEL4, YPEL5, YRDC, YTHDC1, YTHDC2, YTHDF1, YTHDF2, YTHDF3,
YWHAB, YWHAE, YWHAH, YWHAH-AS1, YWHAQ, YWHAZ, YY1, YY1AP1, Y_RNA, Z69720.1, Z82217.1, Z82244.2, Z93241.1, Z93930.2, Z94721.1, Z95114.4, Z97198.1, Z98752.4, Z99289.2, Z99572.1, Z99774.1, Z99943.1, ZACN, ZAR1L, ZBBX,
ZBED1, ZBED11, ZBED3, ZBED3-AS1, ZBED4, ZBED5, ZBED5-AS1, ZBED6, ZBED8, ZBED8L, ZBTB1, ZBTB10, ZBTB11, ZBTB12, ZBTB14, ZBTB17, ZBTB18, ZBTB2, ZBTB20, ZBTB20-AS1, ZBTB21, ZBTB22, ZBTB25, ZBTB26, ZBTB3,
ZBTB34, ZBTB35, ZBTB37, ZBTB38, ZBTB4, ZBTB40, ZBTB41, ZBTB43, ZBTB44, ZBTB44-DT, ZBTB45, ZBTB46, ZBTB47, ZBTB48, ZBTB5, ZBTB6, ZBTB7A, ZBTB7B, ZBTB9, ZC2HC1A, ZC2HC1C, ZC3H10, ZC3H11A, ZC3H12A, ZC3H12C,
ZC3H12D, ZC3H13, ZC3H14, ZC3H15, ZC3H18, ZC3H3, ZC3H4, ZC3H6, ZC3H7A, ZC3H7B, ZC3H8, ZC3HAV1, ZC3HAV1L, ZC4H2, ZCCHC10, ZCCHC14, ZCCHC17, ZCCHC18, ZCCHC2, ZCCHC24, ZCCHC4, ZCCHC7, ZCCHC8, ZCCHC9, ZCRB1,
ZCWPW1, ZCWPW2, ZDHHC12, ZDHHC14, ZDHHC16, ZDHHC17, ZDHHC2, ZDHHC21, ZDHHC3, ZDHHC4, ZDHHC4P1, ZDHHC5, ZDHHC6, ZDHHC7, ZDHHC8, ZDHHC9, ZEB1, ZEB1-AS1, ZEB2, ZEB2-AS1, ZER1, ZFAND1, ZFAND2A-DT, ZFAND2B, ZFAND3,
ZFAND3-DT, ZFAND4, ZFAND5, ZFAND6, ZFAS1, ZFAT, ZFC3H1, ZFHX3, ZFHX3-AS1, ZFHX4, ZFHX4-AS1, ZFP1, ZFP14, ZFP28, ZFP28-DT, ZFP3, ZFP3-DT, ZFP30, ZFP36, ZFP36L1, ZFP36L2, ZFP37, ZFP62, ZFP64, ZFP69,
ZFP69B, ZFP90, ZFP91, ZFPL1, ZFPM2, ZFR, ZFTA, ZFX, ZFX-AS1, ZFYVE16, ZFYVE19, ZFYVE21, ZFYVE26, ZFYVE28, ZFYVE9, ZGPAT, ZGRF1, ZHX1, ZHX1-C8orf76, ZHX2, ZHX3, ZIC1, ZIC2, ZIC3, ZIC4,
ZIC5, ZIM2, ZIM2-AS1, ZKSCAN1, ZKSCAN2, ZKSCAN2-DT, ZKSCAN3, ZKSCAN4, ZKSCAN5, ZKSCAN8, ZMAT2, ZMAT3, ZMAT5, ZMIZ1, ZMIZ1-AS1, ZMIZ2, ZMPSTE24, ZMYM2, ZMYM3, ZMYM4, ZMYM5, ZMYM6, ZMYND10, ZMYND11, ZMYND12,
ZMYND19, ZMYND8, ZNF10, ZNF100, ZNF101, ZNF106, ZNF107, ZNF112, ZNF114, ZNF12, ZNF132, ZNF133, ZNF134, ZNF14, ZNF140, ZNF141, ZNF143, ZNF143-AS1, ZNF146, ZNF148, ZNF16, ZNF160, ZNF165, ZNF169, ZNF17,
ZNF174, ZNF175, ZNF177, ZNF18, ZNF180, ZNF181, ZNF182, ZNF184, ZNF189, ZNF2, ZNF20, ZNF200, ZNF202, ZNF205, ZNF207, ZNF211, ZNF212, ZNF213, ZNF213-AS1, ZNF214, ZNF217, ZNF219, ZNF22-AS1, ZNF224, ZNF225,
ZNF225-AS1, ZNF227, ZNF229, ZNF23, ZNF230, ZNF230-DT, ZNF232, ZNF232-AS1, ZNF236, ZNF236-DT, ZNF24, ZNF248, ZNF25-DT, ZNF250, ZNF251, ZNF252P, ZNF252P-AS1, ZNF253, ZNF254, ZNF256, ZNF26, ZNF260, ZNF263, ZNF264, ZNF267,
ZNF268, ZNF271P, ZNF273, ZNF274, ZNF276, ZNF277, ZNF280B, ZNF280D, ZNF281, ZNF283, ZNF284, ZNF286A, ZNF292, ZNF295-AS1, ZNF3, ZNF30, ZNF300P1, ZNF302, ZNF304, ZNF316, ZNF317, ZNF318, ZNF319, ZNF32, ZNF320,
ZNF324, ZNF324B, ZNF331, ZNF333, ZNF335, ZNF337-AS1, ZNF34, ZNF341-AS1, ZNF343, ZNF345, ZNF35, ZNF350-AS1, ZNF354A, ZNF354B, ZNF362, ZNF367, ZNF382, ZNF383, ZNF384, ZNF385A, ZNF385B, ZNF385D, ZNF385D-AS2, ZNF394, ZNF395,
ZNF397, ZNF398, ZNF407, ZNF407-AS1, ZNF408, ZNF41, ZNF410, ZNF414, ZNF415, ZNF418, ZNF419, ZNF420, ZNF425, ZNF426, ZNF426-DT, ZNF428, ZNF429, ZNF43, ZNF430, ZNF431, ZNF432, ZNF433, ZNF433-AS1, ZNF436, ZNF436-AS1,
ZNF438, ZNF439, ZNF44, ZNF440, ZNF441, ZNF442, ZNF443, ZNF446, ZNF45, ZNF451, ZNF454, ZNF460, ZNF460-AS1, ZNF461, ZNF462, ZNF470, ZNF473, ZNF473CR, ZNF474, ZNF48, ZNF480, ZNF487, ZNF488, ZNF490, ZNF491,
ZNF496, ZNF497, ZNF500, ZNF501, ZNF503, ZNF503-AS1, ZNF503-AS2, ZNF506, ZNF507, ZNF510, ZNF511, ZNF511-PRAP1, ZNF512, ZNF512B, ZNF513, ZNF514, ZNF516, ZNF516-AS1, ZNF516-DT, ZNF517, ZNF518A, ZNF518B, ZNF521, ZNF524, ZNF526,
ZNF529, ZNF529-AS1, ZNF532, ZNF540, ZNF542P, ZNF544, ZNF546, ZNF547, ZNF548, ZNF550, ZNF551, ZNF552, ZNF554, ZNF555, ZNF558, ZNF561, ZNF561-AS1, ZNF562, ZNF563, ZNF564, ZNF565, ZNF566-AS1, ZNF567, ZNF568, ZNF569,
ZNF57, ZNF570, ZNF571-AS1, ZNF572, ZNF573, ZNF574, ZNF575, ZNF576, ZNF578, ZNF579, ZNF580, ZNF581, ZNF582, ZNF582-DT, ZNF583, ZNF584, ZNF585B, ZNF586, ZNF587, ZNF587B, ZNF589, ZNF592, ZNF593OS, ZNF594, ZNF594-DT,
ZNF597, ZNF598, ZNF605, ZNF606, ZNF606-AS1, ZNF607, ZNF608, ZNF609, ZNF613, ZNF614, ZNF615, ZNF616, ZNF620, ZNF621, ZNF622, ZNF623, ZNF626, ZNF627, ZNF630, ZNF638, ZNF639, ZNF641, ZNF644, ZNF646, ZNF652-AS1,
ZNF653, ZNF654, ZNF655, ZNF66, ZNF660, ZNF662, ZNF664, ZNF667, ZNF667-AS1, ZNF668, ZNF669, ZNF670, ZNF670-ZNF695, ZNF672, ZNF674, ZNF674-AS1, ZNF675, ZNF677, ZNF678, ZNF680, ZNF682, ZNF683, ZNF684, ZNF687, ZNF687-AS1,
ZNF688, ZNF689, ZNF69, ZNF691, ZNF691-DT, ZNF692, ZNF692-DT, ZNF695, ZNF696, ZNF697, ZNF70, ZNF700, ZNF701, ZNF703, ZNF704, ZNF706, ZNF709, ZNF710, ZNF711, ZNF713, ZNF714, ZNF718, ZNF721, ZNF730, ZNF736,
ZNF737, ZNF738, ZNF74, ZNF740, ZNF747, ZNF747-DT, ZNF75A, ZNF75D, ZNF76, ZNF763, ZNF764, ZNF765, ZNF766, ZNF767P, ZNF768, ZNF77, ZNF770, ZNF771, ZNF773, ZNF775, ZNF776, ZNF778, ZNF778-DT, ZNF780A, ZNF780B,
ZNF781, ZNF782, ZNF783, ZNF784, ZNF785, ZNF786, ZNF789, ZNF790, ZNF790-AS1, ZNF791, ZNF792, ZNF793, ZNF793-AS1, ZNF799, ZNF8, ZNF8-DT, ZNF8-ERVK3-1, ZNF80, ZNF800, ZNF804A, ZNF804B, ZNF805, ZNF808, ZNF81, ZNF814,
ZNF821, ZNF823, ZNF827, ZNF829, ZNF83, ZNF830, ZNF837, ZNF839, ZNF84, ZNF84-DT, ZNF841, ZNF843, ZNF844, ZNF850-DT, ZNF852, ZNF853, ZNF860, ZNF865, ZNF875, ZNF876P, ZNF878, ZNF879, ZNF880, ZNF891, ZNF892,
ZNF90, ZNF91, ZNF92, ZNF93, ZNFX1, ZNG1B, ZNHIT1, ZNHIT2, ZNHIT6, ZNRD2, ZNRF1, ZNRF2, ZPBP, ZPBP2, ZPR1, ZRANB3, ZRSR2, ZSCAN12, ZSCAN16, ZSCAN16-AS1, ZSCAN18, ZSCAN21, ZSCAN23, ZSCAN25, ZSCAN26,
ZSCAN29, ZSCAN30, ZSCAN31, ZSCAN32, ZSCAN5A, ZSCAN5A-AS1, ZSWIM1, ZSWIM2, ZSWIM3, ZSWIM4, ZSWIM5, ZSWIM6, ZSWIM7, ZSWIM8, ZSWIM8-AS1, ZSWIM9, ZW10, ZWILCH, ZXDC, ZYX, ZZEF1, ZZZ3
